NR2F2 (nuclear receptor subfamily 2 group F member 2)
Homo sapiens, ChEA3 tissue library, lung

Content: genes co-expressed with the factor in samples of this tissue

Co-expressed genes (300):
EPB41L2, NDN, MAP4, TIMP2, WIZ, FSTL1, ATN1, CAVIN1, LGR5, SHISA6, GATA6, MARVELD1, NR2F1, EHD2, SIM2, FZD8, NDST1, CAMK2N1, AGTR1, PEA15, TMEM47, HNRNPUL2, PARVA, ARHGEF17, ZMYM3,
SLC38A11, TCAF1, CCKAR, YAP1, PALLD, RERE, MYO1C, ZNF703, LAMB2, OSR1, NLGN2, LIN7A, TBX2, PIP4K2B, RBFOX2, KANK2, SUFU, GJA1, CERS1, ZC3H7B, PRKACA, FKBP9, MTCO3P10, FUT9, VGLL3,
ZBTB4, SORBS3, SALL2, CLIP3, SEPTIN2, UACA, SLC25A23, BAHCC1, GUSBP12, ZNF618, BRD4, CPT1A, CTIF, PCDHGB7, BACE1, KIF1C, ZNF503, RAB23, ZBTB47, GCG, CALD1, UBP1, NFIC, DCTN1, DDAH1,
SYDE1, PBX2, EVC, ADGRA2, PAX6, ARHGAP23, PIEZO1, KERA, GPRASP2, RAPGEF2, ADD1, ZNF608, FOXP4, RIPOR1, ADGRL2, GPER1, BHLHE23, SSC5D, TMEM26, TBX5, PKD2, MAGI1, TP53TG3GP, FBLN5, PRR12,
NXN, HOXB3, MLLT1, LAMP1, SMARCA1, PEG3, NES, ITSN1, MFGE8, UNC5D, TENM3, RBMS2, FERMT2, TJP1, CCDC50, C11orf24, MAGED4B, NFIX, SNX12, DLG4, GNAI1, ZMIZ1, RAB11FIP3, STARD13, RPL22,
PIGZ, NPR2, MORF4L1, RBPMS, EIF3A, CRIM1, FGD1, SNX33, TRIM8, C5orf24, PAFAH1B1, IKZF4, SEPTIN8, SRF, BCL9, CARM1, SH3D19, TRAM2, RP11-178C3.7, AC008522.1, PCDHGC3, EXT1, SLC12A4, JCAD, RP11-1217F2.21,
SSTR1, SKI, CBX1, TRIM71, FAM171A1, PGRMC2, SHC3, AMOTL1, CNN3, HOXA4, SCARF2, LOX, ITPRIPL2, ST13, DAG1, ADCY6, EFEMP2, DNAJB2, VCY, VCY1B, FBLIM1, CLIC4, CDC42BPB, FUS, TAOK2,
DYNLL2, TEAD3, SELENON, FIGN, GAS6, TPM4, CHST14, DVL3, GNA11, SH3BP4, TNPO2, DAB2IP, NUDT4, AIDA, BOK, ZBED3, ATP2B4, PLBD2, MATCAP1, GJC2, FOXL1, CNTNAP1, ZFYVE9, GNB1, ROBO1,
ZDHHC8, PIK3R2, SLC2A10, ZNF358, CREB3L2, FARP1, STAU1, MAPK11, RTF1, TCF21, FBLN1, SH3RF3, TMEM98, RGMB, ADAMTS12, MYH10, DKK3, PTPN21, WFS1, NYNRIN, LRP1, LASP1, HNRNPA0, GHRL, FLNC,
ARHGEF40, IRS4, BCL9L, SOX9, ZCCHC14, ARMCX2, KIRREL1, TMEM184B, TEX261, RP11-1396O13.2, HDLBP, APP, TEAD1, LAMB1, SYNGAP1, SLC38A4, GPC1, SYNPO, LTBP2, TPRG1L, ZNF217, RP6-24A23.6, MXRA8, NAB2, RAB5B,
FZD1, TOB2, FZD2, BCAR1, LDB2, VASN, POFUT2, SMTN, BRPF3, NEO1, ID4, PABPC4, SCARA3, PCGF2, DIP2C, LATS2, MAPK3, CITED2, TTYH3, TNFRSF19, CYTH3, CTD-2319I12.9, SCAF1, ATP9A, CNTN3,
A4GNT, CTNND1, NACC1, RP11-1166P10.1, RAI14, AP000647.3, WLS, GREM1, SLC4A4, TRIM24, SLC7A10, PLPPR2, TMEM240, ZHX3, PLA2G2A, WWC2, HSPG2, NID2, MAMDC2, TSLIG3A, LTBP4, ACSS3, RFX7, HNRNPH3, MYH9
